Disease: rheumatic heart disease
Species: Homo sapiens
Database: Rat Genome Database disease ontology annotations
Description: A heart valve disease that is characterized by repeated inflammation with fibrinous repair caused by an autoimmune reaction to Group A beta-hemolytic streptococci (GAS) that results in valvular damage. The cardinal anatomic changes of the valve include leaflet thickening, commissural fusion, and shortening and thickening of the tendinous cords.
Identifier: DOID:0050827
Synonyms: Bouillaud's Disease; Bouillaud disease; Bouillauds Disease; rheumatic carditis; rheumatic heart diseases
Parent terms: is a rheumatic fever; is a heart valve disease
Child terms with annotated genes: rheumatic myocarditis (4)
Evidence codes: IAGP association of genotype and phenotype; IEP expression pattern; ISO sequence orthology

Genes annotated directly (21):
- ACTA2 (actin alpha 2, smooth muscle): ISO PMID:33179113
- BAX (BCL2 associated X, apoptosis regulator): ISO PMID:33179113
- CD209 (CD209 molecule): IEP PMID:30261069
- CD36 (CD36 molecule (CD36 blood group)): IEP PMID:16741676
- COL1A1 (collagen type I alpha 1 chain): ISO PMID:33179113
- COL3A1 (collagen type III alpha 1 chain): ISO PMID:33179113
- FCN3 (ficolin 3): IAGP from ClinVar
- GAPDH (glyceraldehyde-3-phosphate dehydrogenase): ISO PMID:26823728
- HLA-DQA1 (major histocompatibility complex, class II, DQ alpha 1): IAGP PMID:17559688 | susceptibility, IAGP PMID:29029143
- HLA-DQB1 (major histocompatibility complex, class II, DQ beta 1): IAGP PMID:17578051
- HLA-DRB1 (major histocompatibility complex, class II, DR beta 1): IAGP PMID:17578051 | susceptibility, IAGP PMID:16426242
- IGF1 (insulin like growth factor 1): IEP PMID:16406300
- INHBA (inhibin subunit beta A): ISO PMID:33179113
- LEF1 (lymphoid enhancer binding factor 1): ISO PMID:33179113
- MIR155 (microRNA 155): ISO PMID:31894293
- MMP9 (matrix metallopeptidase 9): IEP PMID:16406300
- SNAI1 (snail family transcriptional repressor 1): ISO PMID:33179113
- SOCS1 (suppressor of cytokine signaling 1): treatment, ISO PMID:31894293
- TWIST1 (twist family bHLH transcription factor 1): ISO PMID:33179113
- ZEB1 (zinc finger E-box binding homeobox 1): ISO PMID:33179113
- ZEB2 (zinc finger E-box binding homeobox 2): ISO PMID:33179113

Shown not to apply (1):
- IL10 (interleukin 10): no association, IAGP PMID:16043936

Further genes annotated to more specific terms (4):
GSN, ICAM1, SELE, VCAM1
